Organism: Homo sapiens
Source: Harmonizome dataset GO Molecular Function Annotations 2023
Set type: molecular function
Association: gene-molecular function associations from curated gene annotations
Measurement: association by literature curation

Genes (41):
ATG2A, ATG2B, BBS5, DAB2IP, DENND1A, HIP1, JPH2, KIF16B, LANCL2, NCF4, OBSCN, PARD3, PHLDA3, PLA2G4A, PLA2G4E, PLCZ1, PLEKHA4, PLEKHA5, PLEKHF1, RUBCNL, RUFY4, SESTD1, SH3PXD2B, SNX12, SNX13,
SNX20, SNX21, SNX27, SNX3, SNX4, TECPR1, VPS13B, WASHC2C, WDR45, WDR45B, WIPI1, WIPI2, ZFYVE1, ZFYVE19, ZFYVE26, ZFYVE28

Set: phosphatidylinositol-3-phosphate binding
Interacting selectively and non-covalently with phosphatidylinositol-3-phosphate, a derivative of phosphatidylinositol in which the inositol ring is phosphorylated at the 3' position. (Gene Ontology, GO_0032266)
Link: http://amigo.geneontology.org/amigo/term/GO:0032266
